# WAY-330333

Organism: Homo sapiens
Source: Probes & Drugs

Targets (7):
- ALDH1A1 (aldehyde dehydrogenase 1 family member A1): biochemical pActivity 4.45
- KDM4E (lysine demethylase 4E): biochemical pActivity 4.55
- SMN1 (survival of motor neuron 1, telomeric): biochemical pActivity 4.9
- NPC1 (NPC intracellular cholesterol transporter 1): biochemical pActivity 5.5
- LMNA (lamin A/C): biochemical pActivity 7.75
- AMPC: biochemical pActivity 5.5
- RAB9A (RAB9A, member RAS oncogene family): biochemical pActivity 5.45
